RPL35A
Saccharomyces cerevisiae, YeastEnrichr library PPI Hubs BioGRID 2018

Set type: interaction partners of the named gene

Genes (59):
- NMD3 (ribosome-binding protein NMD3)
- PHO2 (Pho2p)
- PUF3 (mRNA-binding protein PUF3)
- VAM6 (Vam6p)
- TMA46 (translation machinery-associated protein TMA46)
- UBP3 (mRNA-binding ubiquitin-specific protease UBP3)
- RPL10 (60S ribosomal protein uL16 RPL10)
- NSA1 (ribosome biosynthesis protein NSA1)
- PHO4 (phosphate-sensing transcription factor PHO4)
- NOG2 (putative GTPase NOG2)
- RVB1 (RuvB family ATP-dependent DNA helicase pontin)
- UBC
- SSF1 (rRNA-binding ribosome biosynthesis protein)
- RKR1 (ubiquitin-protein ligase RKR1)
- BRE5 (Bre5p)
- RQC1 (Rqc1p)
- RPL7B (60S ribosomal protein uL30 RPL7B)
- RLP7 (Rlp7p)
- ARD1 (peptide alpha-N-acetyltransferase complex A subunit ARD1)
- ERG13 (hydroxymethylglutaryl-CoA synthase)
- SNF2 (SWI/SNF catalytic subunit SNF2)
- LSG1 (ribosome biogenesis GTPase LSG1)
- RVB2 (RuvB family ATP-dependent DNA helicase reptin)
- URA7 (CTP synthase URA7)
- ECM29 (Ecm29p)
- RPD3 (histone deacetylase RPD3)
- EGD1 (Egd1p)
- SRO9 (Sro9p)
- RPF2 (rRNA-binding ribosome biosynthesis protein RPF2)
- ARX1 (putative hydrolase)
- SSB2 (Hsp70 family ATPase SSB2)
- RPL16B (60S ribosomal protein uL13 RPL16B)
- EGD2 (Egd2p)
- EFG1 (Efg1p)
- TOM1 (E3 ubiquitin-protein ligase TOM1)
- GIS2 (mRNA-binding translational activator GIS2)
- SLF1 (Slf1p)
- SLA1 (cytoskeletal protein-binding protein SLA1)
- NOP15 (rRNA-binding ribosome biosynthesis protein NOP15)
- MEX67 (Mex67p)
- YTM1 (Ytm1p)
- RSA4 (Rsa4p)
- HSP82 (Hsp90 family chaperone HSP82)
- NOC4 (ribosome biosynthesis protein NOC4)
- RIX1 (Rix1p)
- CIC1 (Cic1p)
- RTT102 (Rtt102p)
- HSP104 (chaperone ATPase HSP104)
- TMA108 (Tma108p)
- RPL16A (60S ribosomal protein uL13 RPL16A)
- RPL13A (60S ribosomal protein eL13 RPL13A)
- RPL40A (ubiquitin-60S ribosomal protein eL40 RPL40A fusion protein)
- MAP1 (methionine aminopeptidase MAP1)
- RPN10 (proteasome regulatory particle base subunit RPN10)
- SCP160 (Scp160p)
- BFR1 (Bfr1p)
- NAB2 (mRNA-binding protein NAB2)
- DHH1 (DExD/H-box ATP-dependent RNA helicase DHH1)
- RMP1 (Rmp1p)
